microRNA set: GRHL2
Species: Homo sapiens
Database: miEAA, miRTarBase mature

microRNAs (11):
hsa-miR-765, hsa-miR-759, hsa-miR-7154-3p, hsa-miR-6894-5p, hsa-miR-4463, hsa-miR-6081, hsa-miR-26b-5p, hsa-miR-4494, hsa-miR-4779, hsa-miR-7847-3p, hsa-miR-766-5p
